# Leigh syndrome , French Canadian type

Organism: Homo sapiens
Source: DisGeNET, all sources
Class: Disease or Syndrome

Score 0.3 or more (2):
- LRPPRC (leucine rich pentatricopeptide repeat containing)
- SURF1 (SURF1 cytochrome c oxidase assembly factor)

Score below 0.1, mostly text-mined (9):
- COX8A (cytochrome c oxidase subunit 8A)
- CPOX (coproporphyrinogen oxidase)
- MTOR (mechanistic target of rapamycin kinase)
- HIF1A (hypoxia inducible factor 1 subunit alpha)
- MT-CO3 (mitochondrially encoded cytochrome c oxidase III)
- PDK1 (pyruvate dehydrogenase kinase 1)
- PTGS1 (prostaglandin-endoperoxide synthase 1)
- COX5A (cytochrome c oxidase subunit 5A)
- SLIRP (SRA stem-loop interacting RNA binding protein)

UMLS: C1857355
